Transcription factor: VSX1 (visual system homeobox 1)
Species: Homo sapiens
Database: ChEA3 tissue library, liver
Content: genes co-expressed with the factor in samples of this tissue

Co-expressed genes (300):
ZNF157, RPL7L1P1, RP1-190J20.2, WDR93, TMEM78, HNRNPA1P3, RP11-57C19.6, LUZP6, RPL29P2, RP11-10I6.2, PHB1P19, AC243756.1, PM20D1, RP11-266L9.1, RP11-15B17.2, RP11-429P3.2, HNRNPA1P5, DNAI7, LYARP1, IL12B, ACP7, CPLX4, RP11-1016B18.1, RP11-693N9.2, RP11-142L1.3,
RP11-345J4.6, GPR82, RP11-80N2.2, CTD-2547L16.3, RPS26P28, RP11-79D8.2, C2CD3, ACOXL, RP11-814E24.3, OR9A1P, FFAR4, RP11-1042B17.1, RP11-154D3.1, RPS15AP10, UPF3AP3, CIMIP5, AC013439.4, AC138517.6, CHRNB4, RP3-405J10.2, DAOA, LDHAL6A, MTND4P11, RP11-617J18.1, AC090154.1,
RP11-217O12.1, RP11-130L8.3, AC006335.11, CIBAR2, TIMM9P2, IFNW1, RPL21P18, ASB14, TMEM210, RP11-757G14.3, RP5-849H19.2, RPL5P3, RPS15AP16, SUB1P4, LDB3, RP11-420L9.2, RP13-228J13.5, AC005176.2, DHRS4L1, BIN2P1, RP11-814E24.1, RBMX2P3, ASB2, CLVS1, C4orf50,
RP1-281H8.3, CLNK, PATL2, GLULP5, LIN28AP2, BBIP1, RP1-309K20.6, ARL11, SRR, RBBP4P5, BSND, RP11-123C5.5, RP11-343B22.2, CALHM2, H2AZP6, RP1-308E4.1, LSM3P5, MIXL1, SEPTIN14, ARX, RP11-565J7.1, RAB9B, AC083899.3, C1orf141, VN2R19P,
DHFR2, TAF1L, RP11-883G10.1, SLC35G5, GOLGA8VP, MTND6P24, RPLP1P11, IGHVII-28-2, PIGY, HTR3B, RP11-29O13.1, TNFRSF4, LRRC37A5P, RP11-522B15.1, RP3-418A9.3, PLA2G2C, CBX3P2, HNRNPA1P22, SNRPGP10, RP11-244N20.7, LSM3P2, RP11-383F6.1, KRT26, AANAT, CELA3B,
RP11-139K1.2, MOB2, MTND1P22, RP11-62C3.8, FABP7P1, HAUS6P1, AKR1B1P6, GIMAP5, RP1-241P17.7, AC010894.4, AC107081.1, MSS51, ATP5MGL, DTNBP1, RP11-328L11.1, CTD-2027G2.1, SRIP2, RPL6P8, RP11-419M24.5, RP1-140K8.3, RP11-441A11.1, RP11-397E7.2, PTGES3P1, RPL39P, KIR2DS2,
CH17-262O2.2, CDC42P5, RP11-802O23.4, RP11-346I3.2, PDZD9, PRLHR, TXNP4, RPS26P54, AC016716.1, MTND3P2, TMEM256P2, SLC9A3P2, GOT2P5, RP11-587P21.1, RP11-157L3.11, RP11-34P13.16, AIMP1P1, HMGN2P18, CSN1S1, TRAJ33, RP11-68I18.2, RP11-72M10.4, ARL17B, TKTL1, RP11-578F21.10,
ICOS, NDUFA5P11, RPS3AP35, OR52B3P, RP11-632K20.8, CFAP210, NF1P2, SLIRP-OT1, CTB-159G17.3, RP11-253I19.4, NANOGNB, RPS2P28, PHB1P5, RP11-482L11.1, RP11-807C20.2, GAD2, C8orf34, LYN, UBLCP1, TRDJ3, RP4-728D4.3, RP11-707O23.5, MRGPRX2, METTL18, RP11-270C12.3,
CD200R1L, NLRP9, EGLN3P1, GJD4, RP11-585F1.6, CTC-422A18.1, NBPF2P, ITGB7, KLRG1, TRGV5P, ZC3H13, ANKDD1A, TAS2R4, RP11-97O12.3, OTOA, RP11-157G21.2, AL031664.1, RP11-1094M14.8, RP4-781L3.1, HCG4P3, RP11-2H8.4, LRTOMT, RP4-675G8.3, DPY19L1P1, TTF1,
RP11-184I16.3, ZKSCAN8P2, ZNHIT6, H2BP6, RPL23AP66, HDX, GZMM, XRRA1, SRL, RP11-31H5.1, RP1-267D11.1, CX3CR1, RP11-618M23.1, PTBP1P, HIGD1C, RP11-42D20.1, RP11-3B7.7, RP11-442P12.2, ANKRD12, LSM3P3, NDUFA3P3, RP11-175P19.2, H2AZP5, CKS1BP6, EXOG,
RP11-564A8.8, RPL21P39, SGCA, RP11-367G18.2, RP11-440D17.2, GPR26, IFITM2, TRAT1, DNAJC8P1, HNRNPA3P15, RP11-96F8.1, H2AZP3, GUSBP3, VN1R82P, BRD9P2, OLA1P2, LIN52, SEPTIN1, RP5-892G5.2, RNF126P1, COX7CP1, SUDS3P1, SAP18P3, NMBR, HNRNPKP2,
RP11-109L13.1, AC104651.2, GSC, DAND5, USP32P2, KBTBD12, CD8B2, TNFSF12, GPR137C, ARRDC5, DPRXP4, MYCBPAP, ARMH2, RP11-384C12.1, MRPL57P3, LIM2, ZRSR2P1, AC006539.6, RANP6, TMSB4XP1, MTND1P10, RP11-771F20.1, AC007040.11, RP11-98D18.7, NUCLEOLINP1
